amelogenesis imperfecta
Drosophila melanogaster, Alliance of Genome Resources disease annotations

A dental enamel hypoplasia characterized by abnormal enamel formation.

Identifier: DOID:2187
Synonyms: congenital enamel hypoplasia
Parent terms: is a monogenic disease; is a dental enamel hypoplasia
Child terms with annotated genes: amelogenesis imperfecta type 1K (1); Heimler syndrome 1 (1); amelogenesis imperfecta type 1J (5); amelogenesis imperfecta type 4 (1); amelogenesis imperfecta type 1H (1); amelogenesis imperfecta type 1G (1); Jalili syndrome (1); Kohlschutter-Tonz syndrome (7); Amelogenesis Imperfecta Hypomaturation Type (15)
Evidence codes: IEA electronic annotation

Associated genes (1):
- CG31145 (uncharacterized protein): implicated via orthology, IEA based on FAM20C (Hsa)

Further genes annotated to more specific terms (32):
- Acph-1 (Acid phosphatase 1)
- alphaTry (alphaTrypsin)
- betaTry (betaTrypsin)
- CG12951 (uncharacterized protein)
- CG14780 (uncharacterized protein)
- CG16749 (uncharacterized protein)
- CG16998 (uncharacterized protein)
- CG17571 (uncharacterized protein)
- CG30025 (uncharacterized protein)
- CG30031 (uncharacterized protein)
- CG6656 (uncharacterized protein)
- CG9449 (uncharacterized protein)
- CG9451 (uncharacterized protein)
- CG9452 (uncharacterized protein)
- deltaTry (deltaTrypsin)
- Dll (Distal-less)
- epsilonTry (epsilonTrypsin)
- gammaTry (gammaTrypsin)
- GluClalpha (Glutamate-gated chloride channel subunit alpha)
- Idh3g (Isocitrate dehydrogenase (NAD(+)) 3 non-catalytic subunit gamma)
- Indy (I'm not dead yet)
- Mmp2 (Matrix metalloproteinase 2)
- mys (myospheroid)
- Nmdar1 (NMDA receptor 1)
- Nmdar2 (NMDA receptor 2)
- Pex1 (Peroxin 1)
- Rbcn-3B (Rabconnectin-3B)
- rogdi (rogdi)
- Sp1 (Sp1)
- uex (unextended)
- VGlut (Vesicular glutamate transporter)
- zyd (zydeco)
